iModulon: Singlet-8 iModulon
Species: Pseudomonas aeruginosa PAO1
Database: iModulonDB, dataset precise411
Category: Singlet
Method: independent component analysis of an RNA expression compendium
Expression variance explained: 0.09%

Member genes:
- PA0442: hypothetical protein
